PMC10020613-Table1.docx-0-ACVR1 ACVR1
Homo sapiens, Enrichr library Rummagene kinases

Study: PMC10020613
Set type: gene sets mined from supplementary tables of open-access papers
Resource: https://rummagene.com/

Genes (20):
ADAMTS10, ADAMTSL2, AGA, AGPS, ALPL, ALX1, ALX3, ALX4, ANKH, ARHGAP31, ARSB, B3GAT3, B4GALT7, BMP1, BMP2, BMPR1B, CA2, CANT1, XCL1, XCL2
